Organism: Arabidopsis thaliana
Source: Gene Ontology annotations
Aspect: biological process
Evidence codes: IMP mutant phenotype

Genes annotated directly (1):
- RLP42 (receptor like protein 42): involved in, IMP PMID:24259685

Further genes annotated to more specific terms (16):
IBS1, SAG101, IOS1, RLP51, EXO70B2, RPH1, EDM2, AT1G05970, AT4G24970, UMAMIT36, TXR1, PCC1, AT5G50780, AT1G26190, ACD6, DMS11

GO term: regulation of defense response to oomycetes
Any process that modulates the frequency, rate or extent of defense response to oomycetes.
Identifier: GO:1902288
Parent terms: is a regulation of response to biotic stimulus; is a regulation of defense response; is a regulation of response to external stimulus
Regulates: regulates defense response to oomycetes
Child terms with annotated genes: negative regulation of defense response to oomycetes (4); positive regulation of defense response to oomycetes (12)
